HIST1H2BB (H2B clustered histone 3)
Homo sapiens, RegNetwork

Targets (1):
- UHRF1 (ubiquitin like with PHD and ring finger domains 1)
